Disease: Low set ears
Species: Homo sapiens
Database: DisGeNET, all sources
UMLS: C0239234
Class: Congenital Abnormality

Score 0.1 to 0.3 (489):
ARID1A, ACOX1, ACP5, ACTA1, ACTB, ADAR, ADSL, AKT1, ALX3, ARL3, ARVCF, ASCL1, ATIC, ATP6V1A, ATP6V1E1, ATR, ATRX, BMP2, BMPR1A, BRAF, BUB1B, CAMK2G, CBL, CDC6, CDC42,
CDH11, CDKN1C, CENPF, CHAT, CHD3, CHD4, CHRNA1, CHRND, CHRNG, COL2A1, COL4A1, COL11A1, COL11A2, COL13A1, COMT, CPT2, CREBBP, CRMP1, CSNK2A1, CTNNB1, CTSD, DAG1, DDX3X, DHCR7, DHCR24,
DHODH, DHPS, DLX4, DNMT3B, DPH1, ATN1, SLC26A2, DVL1, DVL3, EDN3, EDNRA, EEF1A2, MEGF8, EP300, ERCC4, ERCC5, EVC, EYA1, FANCB, FBN1, FKTN, GPC4, FGFR1, FGFR3, FGFR2,
FHL1, FLNA, FLNB, MTOR, FZD2, GATA4, GBA1, GDNF, GJA1, GJB2, GK, GLE1, GLUL, GNAI3, GNS, GP1BB, BRF1, H3-3A, HELLS, HNRNPK, HRAS, HSD17B4, HSPG2, IGBP1, IGF1R,
IGF2, INSR, IREB2, KCNJ2, KIF22, KRAS, LBR, LIFR, LMNA, LRP2, MAB21L1, SMAD4, MAF, MCM5, MECP2, MEF2C, MEIS2, KMT2A, MT-ATP6, MVK, MYCN, MYH3, MYO9A, NEB, NF1,
NFIA, NFIX, NOTCH2, NOTCH3, NPR2, NRAS, NUP88, ORC1, ORC4, OTX2, PAFAH1B1, PRDX1, PAX1, PBX1, PCNT, PEX10, PEX12, PLCB4, PMM2, EXOSC9, POLE, POR, PPP1CB, PPP2R1A, PRPS1,
MASP1, PSMD12, PTCH1, PTEN, PTH1R, PTPN11, PEX2, PEX5, ALDH18A1, QARS1, RAC1, RAF1, RARB, RB1, DPF2, RET, RIT1, RPL35A, RPS6KA3, RPS23, RREB1, SCN1A, SCN4A, SIM1, SKI,
SLC6A8, SLC6A9, SLC18A3, SLC25A1, SMARCD2, SMS, SNAP25, SNRPB, SON, SOX4, SOX5, SOX9, SOX11, VAMP1, TAF1, TALDO1, TBX1, TBCE, TBX2, TBX15, TCF20, TFAP2A, TFAP2B, TPM2, TPM3,
HIRA, TWIST1, UFD1, VARS1, WNT3, WNT5A, WNT7A, YWHAE, PCGF2, KAT6A, SHOC2, LZTR1, USP9X, RBM10, SMC1A, NAA10, TRRAP, CDC45, PLA2G6, OFD1, PPM1D, PEX3, CNTNAP1, ITGA8, AP3B1,
CDK10, CDK13, EED, CCNK, HERC1, PHOX2B, KYNU, AP3D1, PLOD3, LARGE1, CRLF1, EFTUD2, PLAA, CHST3, ADAMTS3, SEC24C, SKIC3, PUM1, CEP57, CEP104, TMEM94, EIF4A3, KIAA0586, ZBTB24, RUSC2,
FIG4, WASHC5, MED12, SLC12A6, HDAC6, GNE, HUWE1, GPC6, CD96, SF3B4, IRX5, ZMPSTE24, CWC27, KLHL41, RXYLT1, TUBB3, PIBF1, COG5, ZBTB18, RNASEH2A, COLEC10, POMT1, STAMBP, EBP, STAG2,
SEPTIN9, MAPRE2, B4GAT1, POLR3A, MAN1B1, TREX1, B4GALT7, MRAS, CHSY1, CILK1, DHX30, CNOT1, SPART, TAB2, POGZ, MAPK8IP3, KATNIP, CAMTA1, SATB2, RPGRIP1L, CLASP1, SPECC1L, MED13L, ADNP, EXOSC2,
TGDS, KAT6B, ATP6V0A2, PIGN, ORC6, NIPBL, SAMHD1, MMACHC, C2CD3, SETBP1, AUTS2, TCTN3, KIFBP, B3GAT3, VPS33B, FGF20, B9D1, FOXP1, INTU, GPKOW, AHDC1, PCLO, CCDC22, DCPS, IFT81,
ANKRD11, PYCR2, POMT2, SLC25A24, PSAT1, DONSON, EFEMP2, KCNK4, MRPS16, PAM16, GMNN, IFT52, ZDHHC9, TMEM216, MBTPS2, LARP7, PIGT, DYNC2LI1, OTUD6B, RAB23, BCL11A, RIPK4, WNT4, TMCO1, PUS7,
MAGEL2, GTPBP2, AHI1, QRICH1, BCOR, MKS1, TMEM70, PPP2R3C, PHIP, SETD5, ASXL2, ACER3, POMGNT1, CHD7, OSGEP, PEX26, PACS1, FRMD4A, VAC14, TENM3, MBD5, MCTP2, LMBRD1, CPAP, TMEM165,
ZC4H2, KLHL7, SMG9, LMOD3, LRRC8A, INPP5E, MRPS22, FAM20C, KIF15, ADGRG6, GATAD2B, TBC1D24, PRR12, ARID1B, WDR35, CC2D2A, DOCK6, EPG5, SLC5A7, ALX4, VIPAS39, PIEZO2, MRPS14, SMOC1, SLC39A8,
XYLT2, IFIH1, STRA6, NSD1, NXN, PORCN, TMEM237, UPF3B, CPLANE1, COLEC11, ALG8, FKRP, TMEM231, TCTN1, RNASEH2B, EFL1, FAT4, SRD5A3, TXNDC15, ALG9, EHMT1, CSPP1, TCTN2, ALG13, GREB1L,
FRAS1, FBXO11, ARMC9, CDT1, PLVAP, ITCH, CDCA7, RNASEH2C, BLTP1, ANTXR1, POMK, TRAF7, TMEM107, MYO18B, GPT2, POMGNT2, WDR73, UBE3B, RSPRY1, HS6ST2, TMEM67, ATPAF2, COG7, MARS2, PGAP3,
CEP41, C12orf57, MYSM1, TWIST2, SYT2, DIS3L2, KLHL40, AMER1, B3GLCT, CCBE1, B3GALNT2, CEP120, ESCO2, BMPER, GLIS3, ARX, ASXL1, ARL13B, TAPT1, TUBB, HYLS1, JMJD1C, PHACTR1, STAC3, EBF3,
PTF1A, NALCN, CHAMP1, KCTD1, UNC80, SH3PXD2B, RSPO2, CTU2, KIF7, AGRN, CRPPA, RNU4ATAC, OCLN, SCN1A-AS1
